# Lymphoma_Cassinelli09_32genes

Organism: Homo sapiens
Source: GeneSigDB
Tissue: Lymphoma
Study organism: Human
Platform: affy_U133A
Source paper: PMID 19555670, Table1b1

Table 1b Thirty-two down-regulated probes in KMS11 upon 6h RPI-1-treatment  ordered by gene name

Genes (29):
BCLAF1 CCL3L1 CCL4 CD48 CTPS1 DCTD DLG3 FGFR2 LPCAT4 LY9 MALT1 MAP3K12 MCL1 MYC NCLN NCOA3 PALM2AKAP2 RGS3 SEC23IP SP100 SRSF1 SRSF2 SRSF3 SRSF7 TNFRSF17
TNS3 TRAF3IP3 TRIO TSKU
